Organism: Homo sapiens
Source: Probes & Drugs

Targets (4):
- OPRK1 (opioid receptor kappa 1): cellular pActivity 6.27
- OPRM1 (opioid receptor mu 1): cellular pActivity 7.32
- OPRD1 (opioid receptor delta 1): cellular pActivity 5.75
- OPRL1 (opioid related nociceptin receptor 1): cellular pActivity 8.89

Compound: PD091237
